Organism: Homo sapiens
Source: ChEA3 tissue library, innate immunity
Content: genes co-expressed with the factor in samples of this tissue

Co-expressed genes (300):
AGT, CYP19A1, CAP1, DYNLT5, XAGE1B, NFYC, RP11-726G23.10, XAGE1A, ZMPSTE24, CSPG4P13, ROBO4, MAGEB2, DCAF12L1, C3orf80, ADAMTS8, UCN2, PRR32, ZNF280A, PINLYP, OTX1, SQLE, NOMO1, ZFP69B, ADAMTS15, TRPM8,
TMTC1, CTD-2620I22.2, PTGS1, PKDCC, MAP3K7CL, SP9, CCL21, SPNS2, ADCY8, AC255361.1, DMRT2, FOXE1, PPP1R2P4, INAVA, HMGA1P1, RFX8, YBX1, PPFIBP1, BHLHE22, RGS13, CITED4, COL9A2, PCDHGA11, TWIST1, NT5C1A,
MTSS1, DMRT3, AR, SMAP2, NBPF4, NTSR1, ISM1, PPT1, RP11-550F7.1, GLUD2, SHANK1, ULBP2, FOXJ3, PEX5L, SHOX2, ERMAP, PABPC4, RP5-1052I5.2, HMGA1, NKX6-1, MLNR, FOXL2, FAM91A3P, TDO2, VAV3,
SATB2, SLC22A31, P3H1, CSPG4, BARX1, APOC2, KLHL38, BMP8B, KNOP1P1, RLF, MEIOB, TMPRSS11F, LRRC3B, PCDHB6, PRR16, TRIT1, ABCC6, ALX4, SPATA31F3, EXO5, RP11-403I13.9, SPA17, YBX1P1, ZFP69, PPCS,
TBX18, HSPB7, SLC20A1, ZNF684, VSIG2, SYNJ2, GPC3, SZT2, RP11-685B14.3, SPRY2, SPATA31F2P, GGTLC4P, CTPS1, ALKAL1, MSL3B, PCDHB8, RP11-353N4.5, DUSP9, RPS6KA2, LANCL3, RTL3, WIPF3, KCNQ4, ENTR1P2, RP11-201K10.3,
MYEOV, PPIE, CARS1P2, DPEP1, CD109, SLC20A2, CPNE2, CMYA5, ERLIN2, RP11-3J10.7, GIPC3, TTC29, GABRR2, ITGA5, ZNF117, S100A16, ERMP1, NOMO3, HDAC9, KIF17, PCSK6, KDM4A, PHLDA1, B4GALT3, FAM216B,
MFSD2A, SPATA9, PCM1, FBXO28, CDK6, SLC45A3, TMEM215, C5AR2, LIMS1, TMT1B, HMGN2P6, FOXD1, TUT7, NOMO2, RASGRF1, WDR26, DUSP7, SLC39A14, FAM86B3P, OXCT2, NOS2, AMY1C, XRCC1, RADX, ATP8B2,
TSPYL5, DUSP6, RAB11FIP5, SASH1, KRT12, NBPF22P, EI24, MYO1E, HYDIN2, NRGN, ULBP3, CDK20, DOCK10, STK10, FABP4, RP11-488L18.6, C6orf120, RARG, TBL2, ZNF697, RP11-488L18.4, SLC4A7, NBPF6, ABHD17AP5, NT5E,
STATH, PRAME, PCDH20, TRPC5OS, CHSY1, TNNI3K, WT1, CCDC144NL, MFSD2B, ADAM17, ME3, RPS3AP24, TAF5L, SH3RF1, HS2ST1, HSPE1P3, ALCAM, XK, MID1IP1, HEYL, GABRG2, RP11-889L3.4, FBXO32, FIBCD1, NKX3-2,
IRGQ, RHBDF1, DLX4, PTGES3L-AARSD1, MTND2P28, CDC42SE1, RP11-347H15.1, RIMS3, SLITRK4, IGFBP3, NOL6, SLC22A16, HYOU1, CDK19, MAK16, NID1, PFKFB4, SH3GLB1, VASP, RECK, NRG1, THAP12P3, POLR3D, CIMAP1C, WWC2,
COX6A1P2, NKAIN1P1, DMRTA2, CARNS1, TMEM184C, MCFD2, FXYD6P2, MMP14, CXADRP2, USP2, HMGN2P3, RP3-342P20.2, ITGB7, TBX15, ARF1, PDE1B, RGS1, COL4A4, PENK, SRF, SGIP1, CBS, DOCK6, TRHDE, EPRS1,
CALN1, SUN2, OSTN, PAQR5, SACK1H, RP11-244F12.1, APBB1IP, MBP, A2M, ADPRHL1, LASP1, SPOCD1, MACROH2A1, ZNF281, CAP1P2, SDC2, KCNN2, BX842568.2, HDGF, SYT3, SPOCK1, INPP4B, TFB2M, CAPRIN2, HECA

Transcription factor: NKX2-4 (NK2 homeobox 4)
